Organism: Homo sapiens
Source: miEAA, NPInter precursor

microRNAs (3):
hsa-mir-1301 hsa-mir-206 hsa-mir-222

microRNA set: TXN
